Life stage: 308 min post first-cleavage Ce
Species: Caenorhabditis elegans
Database: WormBase development annotations
Description: The time period encompassing the 308th minute post first cleavage at 20 Centigrade with respect to Sulston's lineage tree.
Identifier: WBls:0000419
Parent terms: is a occurrent; is a C. elegans life stage occurring during enclosing embryo; part of enclosing embryo Ce

Genes expressed at this stage: WBPaper00040986 (72):
gadr-1, dsl-1, fkh-4, saeg-2, mab-5, elt-6, attf-4, ceh-43, lin-11, egl-5, madf-10, F21D5.9, C50F7.5, swsn-7, zip-8, B0310.2, C25D7.10, egl-27, tps-2, ges-1, vab-7, rad-54.L2, cdc-5L, eef-1A.1, nfyb-1,
F16B12.6, lin-32, ttx-3, lin-26, dpy-31, glp-1, dhhc-10, nhr-171, nhr-25, moe-3, ceh-6, pros-1, lsy-27, cep-1, pal-1, sup-37, tbx-11, sma-9, pha-4, cnd-1, ceh-32, lin-39, elt-1, ceh-21, unc-130,
sdz-28, R144.3, mnm-2, T22C8.3, nhr-69, ceh-16, myrf-2, ceh-41, ama-1, tbx-8, mir-57, alr-1, tlp-1, nhr-68, nhr-49, tbx-9, pbrm-1, pgp-3, eor-1, die-1, rbm-26, nhr-23
